OTUD7A (Homo sapiens): relations recorded in curated interaction databases

OTUD7A interacts with ANK2 (BioGRID) [PMID 36604605]; ANK3 (BioGRID) [PMID 36604605]; AURKA (BioGRID) [PMID 33669244]; BCAR1 (BioGRID) [PMID 33001583]; FLII (BioGRID) [PMID 34060252]; HNRNPH1 (BioGRID) [PMID 26760575]; OTUD5 (BioGRID) [PMID 33961781]; OTUD7B (BioGRID) [PMID 31699778, 33961781]; TRAF6 (BioGRID) [PMID 23792447]; UBC (BioGRID) [PMID 23827681, 29576527, 31699778]; VHL (IntAct) [PMID 17353931]; VIRMA (BioGRID) [PMID 29507755]; YWHAG (IntAct/BioGRID) [PMID 36931259]; YWHAH (IntAct/BioGRID) [PMID 36931259]; YWHAQ (IntAct/BioGRID) [PMID 36931259].